Organism: Homo sapiens
Source: ChEA3 tissue library, ovary
Content: genes co-expressed with the factor in samples of this tissue

Co-expressed genes (300):
NTSR2, RP11-484D2.3, RPL21P129, TERF1P1, MTND4P13, GPR135, ETF1P1, AC006328.1, AC012005.2, RP11-310H4.6, RP13-93L13.1, RPL5P18, CTA-415G2.2, HIGD1C, THAP12P2, AC005776.1, RP11-42O15.2, RP3-415N12.1, AL121657.4, ZNF736P8Y, MTCO3P17, HNRNPA1P73, OR7E117P, RP11-5A11.2, RP11-18B3.3,
GPX1P2, MTND1P34, FAM133CP, COX6CP8, RP11-332O19.2, BTBD10P2, RPL21P32, RP11-317B7.2, CTAGE11P, RP11-204E4.4, NPM1P28, RPL12P14, RP11-2G17.1, AC092106.1, SETP11, BNIP3P29, AC023128.2, HNRNPA1P11, RP11-107K17.2, RP11-365D23.4, SETP22, AC126544.4, PPATP1, MTND2P40, FARSBP1,
CBX3P5, AC138517.6, IL6STP1, AGGF1P3, RAB41, CDK20, CTD-2083E4.5, OR4A14P, RP11-481A20.10, RP11-359H18.2, POLR3C, HNRNPA1P36, RP11-1217F2.9, HORMAD1, HNRNPKP3, CDCA3, RP11-257I8.1, RP11-102M11.1, AC139103.1, MPHOSPH8, RP11-302F12.2, HNRNPCP8, RPS10P3, ZFP30, RP11-365O16.5,
RPL31P58, ETV3L, HNRNPA1P13, MTA3, RP3-405J10.5, AC124914.3, RP11-1074O12.1, CNOT6LP1, HNRNPA1P12, AC105402.2, AC007326.9, SEPTIN14P12, HNRNPA1P37, RP11-382H24.2, RP6-24A23.6, ZNF849P, RPL31P7, VSX2, AC009963.6, IL33R, SEL1L2, TLK1P1, CPLANE1, RPL12P4, CCDC30,
RP11-478B9.3, RPL17P26, SCG3, RP11-252O18.3, KRABD2, DUTP2, CTC-463N11.1, RP11-22B10.3, ERMN, LSMEM1, TAS2R19, RP11-744D14.1, RP11-193I22.2, GSX2, DORIP1, UBTFL9, SETP3, DCAF13P3, RPS13P2, RPL17P20, SETP20, BRD3, AP000866.1, KRTAP4-1, HNRNPDP1,
RPL21P127, CYP3A7-CYP3A51P, RPL5P17, IKZF3, HNRNPA1P15, RP11-531F16.3, TAS2R63P, RP11-474L11.5, RP11-616M17.1, HNRNPA1P43, IMMP1LP1, GMEB1, B3GAT2, RPS3AP39, RPS3AP46, ZNF507, SETP14, CTAGE16P, DYNLT2, MTND4LP5, SLC25A52, AC004019.10, NDE1, RP11-927P21.5, NF1P12,
RPS4XP1, E2F6P4, CALM2P4, HSPA8P11, RP11-56B16.2, SLC9A7, OPRD1, CUL4AP1, SETP5, USP9YP21, RP11-9D8.1, ARF1P2, LDHBP2, PDCL3P4, RHOXF2B, RNF144A, NDUFB9P2, TYW3, HSP90B3P, RP11-729L2.2, SLC16A6P1, UBE2V1P2, RP11-58A17.2, HSPA8P18, LHFPL5,
FZD4, PFN1P2, RP11-557F20.2, KRT8P22, KIF5B, HNRNPA3P8, CCDC13, AC079248.1, NPM1P48, RP4-714D9.4, NKAPP1, RP11-446E9.1, INSM2, HNRNPA1P52, LGI2, DDX27, RPL12P17, RPL9P25, U91328.2, PNMA5, ARX, VN1R81P, KIAA1143, CTD-2542C24.14, NOTCH2NLA,
SETP21, KRT8P9, FOXD4, PLEKHA4, RAB39A, TMEM132E, HMGB3P15, TOMM20L, HAUS6P1, OR7E33P, GPR171, PCDH8, SETSIP, RP11-673D15.9, THAP12P3, RP11-561N12.2, OCLM, CSNK2A3, ZNF391, ZNF425, HSPA14, LRRC4B, MED6, RP11-39C10.1, KCNK2,
RP11-430L17.1, ALX4, RP11-206F17.2, RPL12P33, TMX2P1, RP11-382N13.1, PCDHA7, MTND6P4, RP11-673D15.8, RAB13, FOXP4, OTUD3, RPS4XP13, HOXD11, NRXN2, FSD2, C1QL4, RPL12P15, RPS15AP10, GRK1, ADAP1, RPS4XP17, USP46, RMI1, EIF2S2P2,
FOXD4L1, PSMD10P1, C9orf152, ZUP1, RP11-47I22.4, HNRNPA1P25, EEF1A1P31, TSNAX-DISC1, ZCCHC9, RP11-114G11.3, RP1-190J20.2, NUDT11, ZNF44, ZNF37A, NPM1P24, RP11-1217F2.22, RP11-50D9.1, BAZ2B, RP11-401L13.4, ZNF85, LRR1, TAS2R15P, AC110615.1, ANKRD62P1, KCNC1,
MXRA5Y, CMTM5, ZNF682, HDAC2, TBC1D12, MAG, RP11-335E8.1, FAM186A, DDX3Y, PRCD, SLC13A4, DFFBP1, PPIEL, MAFIP, SLIT1, ZNF285, ICE2, ASTE1, PARP15, ROR2, VASN, CEP44, FBXL2, RP11-496I2.7, PCDHB12

Transcription factor: HOXD10 (homeobox D10)
